Oral Submucous Fibrosis
Homo sapiens, DisGeNET, curated associations

UMLS: C0029172
Class: Disease or Syndrome

Associated genes (18):
- TGFB1 (transforming growth factor beta 1): score 0.36; CTD; 1 papers
- MMP9 (matrix metallopeptidase 9): score 0.33; CTD; 1 papers
- PTGS2 (prostaglandin-endoperoxide synthase 2): score 0.33; CTD; 1 papers
- ZEB1 (zinc finger E-box binding homeobox 1): score 0.33; CTD; 1 papers
- COL1A2 (collagen type I alpha 2 chain): score 0.32; CTD; 1 papers
- FGF2 (fibroblast growth factor 2): score 0.32; CTD; 1 papers
- MMP1 (matrix metallopeptidase 1): score 0.32; CTD; 1 papers
- TIMP1 (TIMP metallopeptidase inhibitor 1): score 0.32; CTD; 1 papers
- COL1A1 (collagen type I alpha 1 chain): score 0.31; CTD; 1 papers
- CST3 (cystatin C): score 0.31; CTD; 1 papers
- CTLA4 (cytotoxic T-lymphocyte associated protein 4): score 0.31; CTD; 1 papers
- LOX (lysyl oxidase): score 0.31; CTD; 1 papers
- MMP2 (matrix metallopeptidase 2): score 0.31; CTD; 1 papers
- TNF (tumor necrosis factor): score 0.31; CTD; 1 papers
- MICA (MHC class I polypeptide-related sequence A): score 0.31; CTD; 1 papers
- IFNG (interferon gamma): score 0.30; CTD; 1 papers
- IL6 (interleukin 6): score 0.30; CTD; 1 papers
- CXCL8 (C-X-C motif chemokine ligand 8): score 0.30; CTD; 1 papers
